Organism: Homo sapiens
Source: DIANA-TarBase v9

Targets supported by CLASH (21):
- TMF1 (TATA element modulatory factor 1)
- GTF3C4 (general transcription factor IIIC subunit 4)
- FAM168B (family with sequence similarity 168 member B)
- ZNF503 (zinc finger protein 503)
- HNRNPM (heterogeneous nuclear ribonucleoprotein M)
- SLC25A4 (solute carrier family 25 member 4)
- TCP1 (t-complex 1)
- PTP4A2 (protein tyrosine phosphatase 4A2)
- ATF3 (activating transcription factor 3)
- PGAM1 (phosphoglycerate mutase 1)
- UBE2Q2 (ubiquitin conjugating enzyme E2 Q2)
- RPS2 (ribosomal protein S2)
- COTL1 (coactosin like F-actin binding protein 1)
- RPS12 (ribosomal protein S12)
- GNPNAT1 (glucosamine-phosphate N-acetyltransferase 1)
- PLXNB2 (plexin B2)
- RPL29 (ribosomal protein L29)
- POLDIP3 (DNA polymerase delta interacting protein 3)
- SFPQ (splicing factor proline and glutamine rich)
- PLA2G4F (phospholipase A2 group IVF)
- EPHA7 (EPH receptor A7)

Targets supported by CLASH, PAR-CLIP (2):
AARS1, GRSF1

Targets supported by CLASH, qCLASH (1):
VPS11

Targets supported by HITS-CLIP (29):
AK5 AMD1 BZW2 CACNB4 CNTN5 CTDNEP1 ENSG00000288637 FBXL14 HK1 HYCC2 IQCJ-SCHIP1 KALRN KPNA1 MED14 NLK PIK3CB PIN1 PNMA8A POGZ SCHIP1 SLC4A7 SMAD7 STAU1 STRN STRN4
TARDBP TOMM22 TRIM2 WIPI2

Targets supported by HITS-CLIP, PAR-CLIP (4):
- PRRC2A (proline rich coiled-coil 2A)
- SRRT (serrate, RNA effector molecule)
- TADA3 (transcriptional adaptor 3)
- UBN2 (ubinuclein 2)

Targets supported by Luciferase Reporter Assay, Western Blot (1):
- ERBB2 (erb-b2 receptor tyrosine kinase 2)

Targets supported by PAR-CLIP (490):
ABCA2 ABCF1 ABCF2 ABL2 ACO2 ADAM19 ADCY6 ADGRL1 AFF4 AGO2 AHCY AHSA1 AIFM2 AKAP12 ALG8 AMMECR1 AMOTL2 ANKH ANKMY2 ANKRD11 AP1M1 AP3D1 APPBP2 ARF1 ARHGAP11A
ARHGAP5 ARHGDIA ARHGEF11 ARID1A ARID1B ARNT ARPC5 ARPC5L ASXL2 ATG9A ATN1 ATP13A1 ATP1A1 ATP6AP1 ATP6V1G1 ATP8B2 ATXN2L BAZ1B BCL2L12 BEX2 BIRC6 BRD4 BRI3 BTG2 CABLES1
CACNB3 CALHM2 CALM3 CALR CALU CAP1 CAPN15 CARS1 CBL CBX4 CBX6 CCAR2 CCDC71L CCNA2 CCND2 CCT4 CCT8 CDCA5 CDK12 CDK13 CDK6 CEBPB CELSR2 CFLAR CHD3
CHD4 CHPF2 CIC CLMN CLTB CNBP CNOT6 CNTROB COA7 COL19A1 COL6A1 CRK CRTC2 CSK CSNK2A2 CSRNP1 CUL4B DAB2IP DAG1 DAZAP1 DCAF1 DDOST DDX17 DDX21 DDX24
DECR1 DEF6 DENND6A DGKZ DHDH DHX15 DIAPH1 DIDO1 DNAAF5 DNAJB11 DNAJB4 DNAJB6 DNM2 DNMBP DNMT1 DPAGT1 DPY19L4 DSP DUSP11 DYNLL2 EDC4 EEF2 EIF2B5 EIF2S3 EIF3A
EIF3D EIF4A3 EIF4E2 ELFN2 ELOA ENPP4 ENSG00000198211 ENSG00000260836 ENSG00000284292 EPAS1 EPC1 EPOP ESPL1 ESRP1 ETV6 EXOSC2 EYA1 FAF2 FAM89B FASN FBXL19 FBXO28 FEM1C FGR FHOD3
FKBP4 FLNB FN1 FOSL2 FSTL5 GARS1 GCN1 GFRA2 GJB3 GRK2 GTF2E2 GUSB GYS1 H4C3 H4C5 HAX1 HDAC5 HIVEP2 HMGA2 HMGCR HNRNPH3 HNRNPL HNRNPUL1 HOXC6 HSPA8
HSPA9 HUWE1 HYOU1 HYPK IER3IP1 IFRD2 IK ILF3 INHBA INTS10 IPO7 IRF1 IRS2 ITGB1BP1 ITGB4 ITSN1 JAK1 JMJD6 JUP KBTBD11 KDM3B KIAA1671 KIF1C KLF16 KLF6
KLHL18 KMT2A KMT2D KREMEN1 KRT18 KRT8 LAMTOR4 LCOR LINC03040 LLGL1 LOC112694756 LRP3 LTAP1 LUC7L3 LYSET MACF1 MACROH2A1 MAEA MAFK MAP3K2 MAP4 MAP4K4 MAP7D1 MAPKAPK3 MAPRE3
MARCKS MAU2 MAZ MCM7 MECP2 MED13 MEN1 MGAT1 MGAT4B MGAT5B MINK1 MLEC MOGS MRPL47 MSL1 MT-ND6 MTF1 MTF2 MTMR3 MTOR MYH9 MYO18A MYO1C N4BP3 NCLN
NCOA2 NF2 NFE2L1 NFIB NKIRAS2 NLE1 NLN NME1 NME6 NOL7 NOM1 NOMO1 NPEPPS NRBF2 NSD1 NSMCE2 NTRK2 NUCLEOLIN NUFIP2 NUP210 NXN OSGIN2 OSMR OTUB1 P4HB
PA2G4 PABPN1 PALM PANK2 PAQR4 PARP1 PCBP1 PDE4D PDGFA PEG10 PEX5 PGAP6 PHF20 PHF6 PHLDB2 PHLPP2 PIEZO1 PIGU PIK3R2 PIK3R5 PIM1 PKM PLAG1 PLAU PLEC
PLEKHB2 PLEKHM2 PNN POFUT2 POGK POLR2A POR PPIB PPM1F PPP2R1A PPP2R5D PPP3CA PPP6R1 PRKAA1 PRKCSH PRPF31 PRR12 PRRC2B PRRC2C PSMC5 PSMD1 PSMD2 PSMD7 PTK7 PTPRS
PUM1 QRICH1 QRSL1 QSER1 QSOX1 R3HCC1 RAB11FIP2 RAB3IP RANBP2 RAPGEF2 RARG RBM10 RBM12 RBM3 RC3H2 RERE RETREG3 RHOA RMND5A RNF111 RNF126 RNF19B RNF34 RNF40 RPL10A
RPL36AL RPS24 RPS6KB2 RRAGC RREB1 RRM2 RRP12 RSL1D1 RTRAF RUSF1 S100A9 SACK1D SACK1F SACK1H SAE1 SCAF4 SCD SEMA7A SERINC5 SETD1B SETD7 SF3A2 SF3B2 SF3B4 SFN
SH3GL1 SHC1 SHROOM2 SIPA1L1 SKI SLC12A8 SLC19A2 SLC25A12 SLC25A28 SLC25A36 SLC35E1 SLC3A2 SLC4A11 SLC5A6 SMAD2 SMAD4 SMG7 SNIP1 SNX15 SNX8 SOX4 SP1 SP100 SP3 SPEN
SPPL3 SPRY4 SPTAN1 SQSTM1 SRCAP SRF SRGN SRPRA SRRM2 SRSF11 SRSF2 SRSF9 SSRP1 ST13 STIM2 STIP1 SUN2 SUPT5H SUPT6H TAF4 TANC2 TAOK2 TBC1D9B TCERG1 TCF3
TFG TGFBR2 TLE2 TMBIM6 TMEM101 TMEM115 TMEM127 TMEM185B TMEM201 TNRC6B TNRC6C TOB2 TOMM5 TRAF7 TRIB1 TRIM25 TRIM28 TRIM36 TRIM56 TRIP10 TRRAP TSPYL1 TTC19 TTLL3 TUBGCP2
TUT1 TXNDC5 TXNRD1 UBA1 UBALD2 UBASH3B UBE2G1 UBE2I UBE2N UBE3C UBTF UBXN6 UNC45A UNK URM1 USP11 USP5 UTP11 VANGL1 VPS25 VPS35 WBP11 WDR33 WLS WWC1
YBX1 YWHAG YWHAQ YY1 ZBED6 ZBTB10 ZBTB18 ZBTB39 ZBTB4 ZBTB7B ZC3H15 ZFHX3 ZNF530 ZNF740 ZWINT

Targets supported by PAR-CLIP, qCLASH (4):
CLTC, FAT1, HNRNPA2B1, MT-CO1

Targets supported by qCLASH (35):
AKR1B1, AOAH, ATXN7L3B, AUH, C2orf68, CD44, DDIT4, DDX19A, EIF4G1, EIF5A2, ENSG00000283765, FLNA, GTSE1, HDGFL2, HIC1, HLA-C, HNRNPDL, MAP3K3, MTARC1, PGM2, RNF43, RPL36A, SLC71A2, SPAG9, SS18,
SSH1, TBC1D2, TGM2, TMEM256-PLSCR3, TPM4, TRIO, TWF1, USP7, ZFPL1, ZNF354B

microRNA: hsa-miR-331-3p
